# PedR1-2 iModulon

Organism: Pseudomonas putida KT2440
Source: iModulonDB, dataset precise321
Method: independent component analysis of an RNA expression compendium
Expression variance explained: 2.61%

Member genes:
- PP_0288: putative Oxalate/formate antiporter [Inorganic ion transport and metabolism]
- PP_5444: protein of unknown function
- PP_0375: Prolyl oligopeptidase family protein [Amino acid transport and metabolism]
- pqqE (PP_0376): Coenzyme PQQ synthesis protein E [Function unknown]
- pqqD-I (PP_0377): coenzyme PQQ synthesis protein D [Function unknown]
- pqqC (PP_0378): Pyrroloquinoline-quinone synthase [Coenzyme transport and metabolism]
- pqqB (PP_0379): Coenzyme PQQ synthesis protein B [Energy production and conversion]
- PP_2422: conserved protein of unknown function [Function unknown]
- PP_2662: conserved exported protein of unknown function [Cell wall/membrane/envelope biogenesis]
- PP_2663: conserved protein of unknown function [Cell motility]
- PP_2664: putative hybrid sensor and regulator, histidine kinase [Signal transduction mechanisms]
- agmR (PP_2665): Glycerol metabolism activator [Transcription]
- PP_2666: conserved exported protein of unknown function [Inorganic ion transport and metabolism]
- PP_2667: ABC transporter [Defense mechanisms]
- PP_2668: ABC efflux transporter, ATP-binding protein [Defense mechanisms]
- PP_2669: putative Outer membrane protein [Energy production and conversion]
- PP_5538: putative ABC transporter, substrate-binding protein [Amino acid transport and metabolism]
- PP_2671: Sensor histidine kinase [Signal transduction mechanisms]
- exaE (PP_2672): Transcriptional activator protein ExaE [Transcription]
- PP_2673: Pentapeptide repeat family protein [Function unknown]
- qedH-I (PP_2674): quinoprotein ethanol dehydrogenase [Carbohydrate transport and metabolism]
- PP_2675: Cytochrome c-type protein [Energy production and conversion]
- PP_2676: putative Periplasmic binding protein [Amino acid transport and metabolism]
- PP_2677: conserved exported protein of unknown function [Function unknown]
- PP_2678: putative Hydrolase [Function unknown]
- qedH-II (PP_2679): quinoprotein ethanol dehydrogenase [Carbohydrate transport and metabolism]
- aldB-II (PP_2680): aldehyde dehydrogenase [Energy production and conversion]
- pqqD-II (PP_2681): coenzyme PQQ synthesis protein D [Function unknown]
- yiaY (PP_2682): Fe-containing alcohol dehydrogenase [Energy production and conversion]
- PP_2683: putative sensory box histidine kinase/response regulator [Signal transduction mechanisms]
- PP_2970: conserved exported protein of unknown function

Regulator: PedR1
Function: Alcohol/aromatics catabolism
Category: Carbon
Overlap with the known regulon: precision 84%, recall 76%
